Gene list: skr-1
Species: Caenorhabditis elegans
Database: WormEnrichr library PPI Hubs BioGRID 2018
Set type: interaction partners of the named gene

Genes (11):
- fsn-1 (F-box/SPRY domain-containing protein 1)
- C14B1.3 (F-box domain-containing protein)
- xrep-4 (F-box domain-containing protein)
- sel-10 (F-box/WD repeat-containing protein sel-10)
- C27F2.7 (putative F-box protein C27F2.7)
- cul-1 (Cullin-1)
- C27D9.1 (F-box domain-containing protein)
- xbp-1 (X-box-binding protein 1)
- cyp-31A2 (CYtochrome P450 family)
- fbxa-196 (F-box domain-containing protein)
- dre-1 (F-box domain-containing protein;F-box protein dre-1)
